regulation of glomerular mesangial cell proliferation
Homo sapiens, Gene Ontology annotations

Any process that modulates the frequency, rate or extent of glomerular mesangial cell proliferation.

Identifier: GO:0072124
Parent terms: is a regulation of cell population proliferation
Regulates: regulates glomerular mesangial cell proliferation
Child terms with annotated genes: negative regulation of glomerular mesangial cell proliferation (4); positive regulation of glomerular mesangial cell proliferation (7); regulation of metanephric glomerular mesangial cell proliferation (2)
Aspect: biological process
Evidence codes: IDA direct assay

Shown not to apply (1):
- PDGFA (platelet derived growth factor subunit A): involved in, IDA PMID:11788434

Further genes annotated to more specific terms (11):
- BMP4 (bone morphogenetic protein 4)
- BMP7 (bone morphogenetic protein 7)
- CFLAR (CASP8 and FADD like apoptosis regulator)
- EGR1 (early growth response 1)
- IL6R (interleukin 6 receptor)
- ITGB3 (integrin subunit beta 3)
- MIR125A (microRNA 125a)
- PDGFB (platelet derived growth factor subunit B)
- PDGFD (platelet derived growth factor D)
- SERPINB7 (serpin family B member 7)
- WT1 (WT1 transcription factor)
